protein transmembrane transport
Escherichia coli K-12, Gene Ontology annotations

The process in which a protein is transported across a membrane.

Identifier: GO:0071806
Synonyms: protein membrane transport
Parent terms: is a protein transport; is a transmembrane transport
Child terms with annotated genes: protein secretion by the type III secretion system (9); protein transport by the Sec complex (9); protein transport by the Tat complex (4); intracellular protein transmembrane transport (10); protein transport across the cell outer membrane (19)
Aspect: biological process
Evidence codes: NAS non-traceable author statement

Genes annotated directly (2):
- csgE (curli assembly component CsgE): involved in, NAS PMID:30018113
- csgG (curli secretion channel): involved in, NAS PMID:30018113

Complexes and other annotated entities (1):
- Curli secretion complex: involved in, NAS PMID:30018113

Further genes annotated to more specific terms (39):
- csgF (curli assembly component CsgF)
- flhA (flagellar biosynthesis protein FlhA)
- flhB (flagellar biosynthesis protein FlhB)
- fliH (flagellar biosynthesis protein FliH)
- fliI (flagellar export ATPase FliI)
- fliJ (flagellar biosynthesis protein FliJ)
- fliO (flagellar biosynthesis protein FliO)
- fliP (flagellar biosynthesis protein FliP)
- fliQ (flagellar biosynthesis protein FliQ)
- fliR (flagellar biosynthesis protein FliR)
- gspC (cryptic type II secretion system protein GspC)
- GspDalpha
- gspE (cryptic type II secretion system ATPase GspE)
- gspF (cryptic type II secretion system protein GspF)
- gspG (cryptic type II secretion system major pseudopilin GspG)
- gspH (cryptic type II secretion system minor pseudopilin GspH)
- gspI (cryptic type II secretion system minor pseudopilin GspI)
- gspJ (cryptic type II secretion system minor pseudopilin GspJ)
- gspL (cryptic type II secretion system protein GspL)
- hofC (inner membrane protein HofC)
- nfrB (cyclic di-3',5'-guanylate-activated glycosyltransferase)
- ppdB (prepilin-type N-terminal cleavage/methylation domain-containing protein PpdB)
- secA (protein translocation ATPase)
- secB (protein export chaperone SecB)
- secD (Sec translocon accessory complex subunit SecD)
- secE (Sec translocon subunit SecE)
- secF (Sec translocon accessory complex subunit SecF)
- secG (Sec translocon subunit SecG)
- secY (Sec translocon subunit SecY)
- tatA (twin arginine protein translocation system - TatA protein)
- tatB (twin arginine protein translocation system - TatB protein)
- tatC (twin arginine protein translocation system - TatC protein)
- tatE (twin arginine protein translocation system - TatE protein)
- yajC (Sec translocon accessory complex subunit YajC)
- ybaV (helix-hairpin-helix 3 family protein)
- yghD (putative type II secretion system M-type protein YghD)
- yghE (putative type II secretion system L-type protein YghE)
- yghF (putative type II secretion system C-type protein YghF)
- yidC (membrane protein insertase YidC)
